Organism: Homo sapiens
Source: Harmonizome dataset CTD Gene-Chemical Interactions
Set type: chemical
Association: gene-chemical associations by manual literature curation
Measurement: association by literature curation

Genes (13):
- SPHK1 (sphingosine kinase 1)
- PPARA (peroxisome proliferator activated receptor alpha)
- PECAM1 (platelet and endothelial cell adhesion molecule 1)
- PTGS2 (prostaglandin-endoperoxide synthase 2)
- SMPD2 (sphingomyelin phosphodiesterase 2)
- S1PR2 (sphingosine-1-phosphate receptor 2)
- CXCL8 (C-X-C motif chemokine ligand 8)
- FN1 (fibronectin 1)
- AKT1 (AKT serine/threonine kinase 1)
- MAPK3 (mitogen-activated protein kinase 3)
- S1PR1 (sphingosine-1-phosphate receptor 1)
- MAPK1 (mitogen-activated protein kinase 1)
- CREB1 (cAMP responsive element binding protein 1)

Gene list: sphingosine 1-phosphate
A phosphosphingolipid that consists of sphingosine having a phospho group attached at position 1 (Chemical Entities of Biological Interest Ontology, CHEBI_37550)
Link: http://ctdbase.org/detail.go?type=chem&acc=C060506
